embryonic hindlimb morphogenesis
Rattus norvegicus, Gene Ontology annotations

The process, occurring in the embryo, by which the anatomical structures of the hindlimbs are generated and organized. The hindlimbs are the posterior limbs of an animal.

Identifier: GO:0035116
Parent terms: is a embryonic limb morphogenesis; is a hindlimb morphogenesis
Aspect: biological process
Evidence codes: IEA electronic annotation; IEP expression pattern; IMP mutant phenotype; ISO sequence orthology

Genes annotated directly (6):
- Wnt7a (Wnt family member 7A): acts upstream of or within, ISO | involved in, IEA; ISO
- Pitx1 (paired-like homeodomain 1): acts upstream of or within, ISO | involved in, IEA; ISO
- Mmp13 (matrix metallopeptidase 13): involved in, IEP PMID:11850435
- Aff3 (ALF transcription elongation factor 3): involved in, IEA; ISO
- Msx1 (msh homeobox 1): acts upstream of or within, ISO | involved in, IEA
- Zbtb16 (zinc finger and BTB domain containing 16): involved in, IMP PMID:19191224

Genes annotated directly: acts upstream of or within, ISO (25):
Alx3, Alx4, Bmp4, Chd7, Ctnnb1, Dicer1, Fgf4, Fgf8, Gnas, Gpc3, Lrp6, Mecom, Med1, Msx2, Notch1, Pitx2, Rarb, Rarg, Rpgrip1l, Rspo2, Shh, Smarca4, Tbx3, Tp63, Wnt3

Genes annotated directly: involved in, ISO (4):
Osr1, Osr2, Tbx4, Twist1
